GO term: negative regulation of chloride transport
Species: Mus musculus
Database: Gene Ontology annotations
Description: Any process that stops, prevents or reduces the frequency, rate or extent of chloride transport.
Identifier: GO:2001226
Parent terms: is a negative regulation of monoatomic anion transport; is a regulation of chloride transport
Regulates: negatively regulates chloride transport
Aspect: biological process
Evidence codes: ISO sequence orthology

Genes annotated directly (1):
- Prkg2 (protein kinase, cGMP-dependent, type II): involved in, ISO
